Organism: Schizosaccharomyces pombe
Source: PomBase single-locus phenotype annotations

Genes whose perturbation gives this phenotype (22):
- atg1 (autophagy serine/threonine protein kinase Atg1): atg1delta (deletion, gel electrophoresis) PMID:23950735
- atg10 (autophagy C terminal domain family protein): atg10delta (deletion, gel electrophoresis) PMID:23950735
- atg101 (protein Atg101): atg101delta (deletion, gel electrophoresis) PMID:23950735
- atg11 (autophagy associated protein kinase regulator Atg11): atg11delta (deletion, gel electrophoresis) PMID:23950735
- atg12 (autophagy-associated ubiquitin-like modifier Atg12): atg12delta (deletion, gel electrophoresis) PMID:23950735
- atg13 (autophagy-associated protein kinase regulatory subunit Atg13): atg13delta (deletion, gel electrophoresis) PMID:23950735
- atg14 (protein Atg14): atg14delta (deletion, gel electrophoresis) PMID:23950735
- atg15 (autophagy-associated lipase Atg15): atg15delta (deletion, gel electrophoresis) PMID:23950735
- atg16 (protein Atg16): atg16delta (deletion, gel electrophoresis) PMID:23950735
- atg17 (autophagy-associated protein kinase activator Atg17): atg17delta (deletion, gel electrophoresis) PMID:23950735
- atg1801 (WD repeat-containing protein Atg1801): atg1801delta (deletion, gel electrophoresis) PMID:23950735
- atg1802 (phosphatidylinositol-3,5-bisphosphate binding protein Atg1802): atg1802delta (deletion, gel electrophoresis) PMID:23950735
- atg1803 (WD repeat-containing protein Atg1803): atg1803delta (deletion, gel electrophoresis) PMID:23950735
- atg2 (autophagy-associated protein Atg2): atg2delta (deletion, gel electrophoresis) PMID:23950735
- atg3 (autophagy-associated protein Atg3): atg3delta (deletion, gel electrophoresis) PMID:23950735
- atg4 (Atg8 deconjugator Atg4): atg4delta (deletion, gel electrophoresis) PMID:23950735
- atg5 (autophagy-associated protein Atg5): atg5delta (deletion, gel electrophoresis) PMID:23950735; atg5delta (deletion, reporter gene assay) PMID:26624998
- atg6 (beclin family protein): atg6delta (deletion, gel electrophoresis) PMID:23950735
- atg7 (activating enzyme Atg7p): atg7delta (deletion, gel electrophoresis) PMID:23950735
- atg9 (autophagy-associated protein Atg9): atg9delta (deletion, gel electrophoresis) PMID:23950735
- ctl1 (choline transmembrane transporter family protein): ctl1delta (deletion, gel electrophoresis) PMID:23950735
- fsc1 (fasciclin domain protein Fsc1): fsc1delta (deletion, gel electrophoresis) PMID:23950735

Further genes annotated to more specific terms (13):
- vps15 (serine/threonine protein kinase Vps15)
- gcn2 (eIF2 alpha kinase Gcn2)
- tif211 (translation initiation factor eIF2 subunit alpha)
- isp6 (vacuolar serine protease Isp6)
- fil1 (zf-GATA type transcription factor)
- cpc2 (40S ribosomal protein RACK1)
- gcn3 (translation initiation factor eIF2B alpha subunit Gcn3)
- yih1 (protein Yih1)
- atg8 (autophagy-associated protein Atg8)
- SPOM_SPCC417.09C (transcription factor)
- gcn1 (translation initiation regulator Gcn1)
- atg38 (protein Atg38)
- pik3 (phosphatidylinositol 3-kinase Pik3)

Phenotype: abolished macroautophagy
A cellular process phenotype in which macroautophagy does not occur.
Identifier: FYPO:0000380
Synonyms: absent macroautophagy; macroautophagy abolished
Parent terms: is a abnormal macroautophagy
Child terms with annotated genes: abolished macroautophagy during nitrogen starvation (12); abolished macroautophagy during sulfur starvation (2); abolished macroautophagy during leucine starvation (7)
